# positive regulation of DNA replication (GO:0045740)

Organism: Homo sapiens
Source: miEAA, GO Annotations indirect mature

microRNAs (529):
hsa-miR-28-3p, hsa-miR-1233-5p, hsa-miR-3977, hsa-miR-574-3p, hsa-miR-8070, hsa-miR-4664-5p, hsa-miR-33a-3p, hsa-miR-7851-3p, hsa-miR-548c-3p, hsa-miR-654-5p, hsa-miR-548aw, hsa-miR-1538, hsa-miR-5002-5p, hsa-miR-95-5p, hsa-miR-552-5p, hsa-miR-26a-5p, hsa-miR-26b-5p, hsa-miR-759, hsa-miR-6778-5p, hsa-miR-6871-3p, hsa-miR-6885-3p, hsa-let-7f-2-3p, hsa-miR-363-3p, hsa-miR-193a-3p, hsa-miR-542-5p,
hsa-miR-4733-3p, hsa-miR-6888-5p, hsa-miR-4713-5p, hsa-miR-646, hsa-miR-656-3p, hsa-miR-1185-2-3p, hsa-miR-1255b-5p, hsa-miR-3689a-3p, hsa-miR-4305, hsa-miR-3188, hsa-miR-3167, hsa-miR-4528, hsa-miR-4722-5p, hsa-miR-4637, hsa-miR-324-5p, hsa-miR-18b-3p, hsa-miR-4306, hsa-miR-4725-3p, hsa-miR-409-3p, hsa-miR-106a-5p, hsa-miR-8089, hsa-miR-7160-5p, hsa-miR-5002-3p, hsa-miR-6876-5p, hsa-miR-6821-3p,
hsa-miR-3117-5p, hsa-miR-5682, hsa-miR-610, hsa-miR-497-5p, hsa-miR-1262, hsa-miR-29c-3p, hsa-miR-200a-3p, hsa-miR-6773-3p, hsa-miR-4279, hsa-miR-1233-3p, hsa-miR-16-1-3p, hsa-miR-2467-5p, hsa-miR-767-5p, hsa-miR-8059, hsa-miR-885-3p, hsa-miR-493-5p, hsa-miR-576-5p, hsa-miR-3664-5p, hsa-miR-6866-5p, hsa-miR-6844, hsa-miR-4770, hsa-miR-3192-5p, hsa-miR-5590-5p, hsa-miR-8085, hsa-miR-558,
hsa-miR-6823-3p, hsa-miR-4280, hsa-miR-3622b-5p, hsa-miR-3197, hsa-miR-6830-3p, hsa-miR-342-5p, hsa-miR-22-3p, hsa-miR-2681-3p, hsa-miR-122-5p, hsa-miR-4458, hsa-miR-3178, hsa-miR-3650, hsa-miR-554, hsa-miR-381-3p, hsa-miR-3667-5p, hsa-miR-4487, hsa-miR-6501-3p, hsa-miR-6783-3p, hsa-miR-4706, hsa-miR-450a-2-3p, hsa-miR-4776-3p, hsa-miR-143-5p, hsa-miR-195-5p, hsa-miR-4659b-5p, hsa-miR-4701-3p,
hsa-miR-412-5p, hsa-miR-508-5p, hsa-miR-4517, hsa-miR-485-5p, hsa-miR-6499-3p, hsa-miR-4756-3p, hsa-miR-6750-5p, hsa-miR-4433b-3p, hsa-miR-323a-3p, hsa-miR-145-5p, hsa-miR-6787-3p, hsa-miR-192-5p, hsa-miR-4753-5p, hsa-miR-6794-3p, hsa-miR-146b-5p, hsa-miR-3170, hsa-miR-200b-5p, hsa-miR-4639-3p, hsa-miR-503-5p, hsa-miR-769-5p, hsa-miR-4659a-5p, hsa-miR-550b-2-5p, hsa-miR-7-1-3p, hsa-miR-4478, hsa-miR-181a-3p,
hsa-let-7a-3p, hsa-miR-6500-3p, hsa-miR-624-5p, hsa-miR-6720-5p, hsa-miR-6813-3p, hsa-miR-491-5p, hsa-miR-3681-3p, hsa-miR-3160-3p, hsa-miR-4731-5p, hsa-miR-92a-2-5p, hsa-miR-6788-5p, hsa-miR-4748, hsa-miR-186-5p, hsa-miR-665, hsa-miR-3923, hsa-miR-103a-2-5p, hsa-miR-3615, hsa-miR-107, hsa-miR-541-3p, hsa-miR-150-5p, hsa-miR-1185-1-3p, hsa-miR-302f, hsa-miR-6715b-3p, hsa-miR-4437, hsa-miR-1468-3p,
hsa-miR-146b-3p, hsa-miR-877-3p, hsa-miR-520b-3p, hsa-miR-3135b, hsa-miR-23a-5p, hsa-miR-4797-5p, hsa-miR-3689b-3p, hsa-miR-4274, hsa-miR-4643, hsa-miR-122b-5p, hsa-miR-921, hsa-miR-619-5p, hsa-miR-4275, hsa-miR-135a-5p, hsa-miR-500b-3p, hsa-miR-454-3p, hsa-miR-6733-5p, hsa-miR-5580-3p, hsa-miR-142-3p, hsa-miR-2467-3p, hsa-miR-4284, hsa-miR-6736-3p, hsa-miR-6849-3p, hsa-miR-7856-5p, hsa-let-7c-3p,
hsa-miR-520g-3p, hsa-miR-4649-5p, hsa-let-7i-5p, hsa-miR-1246, hsa-miR-1910-3p, hsa-miR-6822-5p, hsa-miR-3163, hsa-miR-29b-3p, hsa-miR-5588-5p, hsa-miR-222-5p, hsa-miR-3613-3p, hsa-miR-373-3p, hsa-miR-575, hsa-miR-2110, hsa-miR-6838-5p, hsa-let-7a-5p, hsa-miR-519a-3p, hsa-miR-5692c, hsa-miR-196b-5p, hsa-miR-4789-3p, hsa-let-7d-5p, hsa-miR-548aj-5p, hsa-miR-4728-3p, hsa-miR-1271-3p, hsa-miR-4446-3p,
hsa-miR-4511, hsa-miR-6778-3p, hsa-miR-149-5p, hsa-miR-375-3p, hsa-miR-4476, hsa-miR-6840-3p, hsa-miR-302b-3p, hsa-miR-4427, hsa-miR-93-3p, hsa-miR-24-3p, hsa-miR-6852-5p, hsa-miR-550a-5p, hsa-miR-4649-3p, hsa-miR-374b-3p, hsa-miR-187-5p, hsa-miR-4295, hsa-miR-6785-3p, hsa-miR-130a-3p, hsa-miR-6867-3p, hsa-miR-6737-5p, hsa-miR-548as-3p, hsa-miR-194-3p, hsa-miR-876-5p, hsa-let-7f-1-3p, hsa-miR-223-5p,
hsa-miR-877-5p, hsa-miR-4464, hsa-miR-4271, hsa-miR-5011-5p, hsa-miR-185-5p, hsa-miR-6499-5p, hsa-miR-92b-3p, hsa-miR-6817-5p, hsa-miR-4679, hsa-miR-3173-5p, hsa-miR-1225-3p, hsa-miR-374c-3p, hsa-miR-4433a-3p, hsa-miR-4674, hsa-miR-6086, hsa-miR-511-5p, hsa-miR-4642, hsa-miR-3133, hsa-miR-133a-3p, hsa-miR-18a-3p, hsa-let-7c-5p, hsa-miR-9500, hsa-miR-424-5p, hsa-miR-2116-3p, hsa-miR-4455,
hsa-miR-4493, hsa-miR-6886-3p, hsa-miR-4786-5p, hsa-miR-6816-3p, hsa-miR-874-3p, hsa-miR-4666a-3p, hsa-let-7a-2-3p, hsa-miR-6727-3p, hsa-miR-6861-3p, hsa-miR-1343-3p, hsa-miR-1827, hsa-miR-7977, hsa-miR-302b-5p, hsa-miR-6829-3p, hsa-miR-7-5p, hsa-miR-6777-5p, hsa-miR-146a-5p, hsa-miR-6740-5p, hsa-miR-4769-3p, hsa-miR-892a, hsa-miR-8063, hsa-miR-6771-3p, hsa-miR-7976, hsa-miR-18a-5p, hsa-miR-4745-3p,
hsa-miR-4722-3p, hsa-miR-215-5p, hsa-miR-181d-5p, hsa-miR-519b-3p, hsa-miR-3663-3p, hsa-miR-548v, hsa-miR-6889-5p, hsa-miR-1228-3p, hsa-miR-4524b-5p, hsa-miR-4720-5p, hsa-miR-4651, hsa-miR-106b-5p, hsa-miR-6807-5p, hsa-miR-3185, hsa-miR-7162-3p, hsa-miR-219a-5p, hsa-miR-526b-3p, hsa-miR-6791-3p, hsa-miR-6893-5p, hsa-miR-4524a-5p, hsa-miR-377-5p, hsa-miR-4715-5p, hsa-miR-4500, hsa-miR-6812-5p, hsa-miR-3200-5p,
hsa-miR-99b-5p, hsa-miR-6504-3p, hsa-miR-222-3p, hsa-miR-766-3p, hsa-miR-15b-5p, hsa-miR-5572, hsa-miR-4719, hsa-miR-6736-5p, hsa-miR-4667-5p, hsa-miR-629-3p, hsa-miR-6878-5p, hsa-miR-6793-3p, hsa-miR-143-3p, hsa-miR-3929, hsa-miR-3689c, hsa-miR-6769b-5p, hsa-miR-548t-5p, hsa-miR-298, hsa-miR-106b-3p, hsa-miR-27a-3p, hsa-miR-520e-3p, hsa-miR-181a-5p, hsa-miR-1976, hsa-miR-4430, hsa-miR-519d-3p,
hsa-miR-4260, hsa-miR-6752-3p, hsa-miR-96-3p, hsa-miR-19a-3p, hsa-miR-6747-5p, hsa-miR-5186, hsa-miR-6776-3p, hsa-miR-4757-3p, hsa-miR-215-3p, hsa-miR-221-3p, hsa-miR-5582-5p, hsa-miR-545-3p, hsa-miR-4668-3p, hsa-miR-6780b-5p, hsa-miR-585-5p, hsa-miR-532-3p, hsa-miR-3692-3p, hsa-miR-301a-3p, hsa-miR-3158-3p, hsa-miR-652-3p, hsa-miR-144-3p, hsa-miR-661, hsa-miR-2277-5p, hsa-miR-331-3p, hsa-miR-377-3p,
hsa-miR-6747-3p, hsa-miR-101-3p, hsa-miR-1-5p, hsa-miR-301b-3p, hsa-miR-6799-3p, hsa-miR-5693, hsa-miR-6780a-5p, hsa-miR-5692b, hsa-miR-4486, hsa-miR-124-3p, hsa-miR-202-3p, hsa-miR-4477b, hsa-miR-6879-3p, hsa-miR-3175, hsa-miR-660-3p, hsa-let-7e-5p, hsa-miR-548u, hsa-miR-300, hsa-miR-520h, hsa-miR-548f-5p, hsa-miR-25-3p, hsa-miR-302d-5p, hsa-miR-1204, hsa-miR-137-3p, hsa-miR-4799-3p,
hsa-miR-218-5p, hsa-miR-6742-3p, hsa-miR-4793-3p, hsa-miR-125b-5p, hsa-miR-219a-1-3p, hsa-miR-103a-3p, hsa-miR-1277-5p, hsa-miR-562, hsa-miR-27a-5p, hsa-miR-1273h-5p, hsa-miR-548g-5p, hsa-miR-155-5p, hsa-miR-6731-5p, hsa-miR-940, hsa-miR-6088, hsa-miR-130b-3p, hsa-miR-4257, hsa-miR-550a-3-5p, hsa-miR-133b, hsa-miR-608, hsa-let-7b-5p, hsa-miR-6776-5p, hsa-let-7g-3p, hsa-miR-6779-5p, hsa-miR-326,
hsa-miR-421, hsa-miR-17-5p, hsa-miR-6511a-5p, hsa-miR-135a-3p, hsa-miR-615-3p, hsa-miR-302c-5p, hsa-miR-505-3p, hsa-miR-3614-5p, hsa-miR-1304-5p, hsa-miR-6819-5p, hsa-miR-128-3p, hsa-miR-1290, hsa-miR-99a-5p, hsa-miR-508-3p, hsa-miR-6836-3p, hsa-miR-335-5p, hsa-miR-16-5p, hsa-miR-6855-5p, hsa-miR-3975, hsa-miR-542-3p, hsa-miR-125a-5p, hsa-miR-31-5p, hsa-miR-6880-3p, hsa-miR-367-3p, hsa-miR-6894-5p,
hsa-miR-4484, hsa-miR-3926, hsa-miR-32-5p, hsa-miR-3157-3p, hsa-miR-151a-5p, hsa-miR-606, hsa-miR-27b-3p, hsa-miR-6769a-5p, hsa-miR-875-5p, hsa-miR-30c-2-3p, hsa-miR-484, hsa-miR-4676-5p, hsa-miR-20a-5p, hsa-miR-1539, hsa-miR-5698, hsa-miR-5584-5p, hsa-miR-3606-5p, hsa-miR-4684-3p, hsa-miR-3666, hsa-miR-19b-3p, hsa-miR-15a-5p, hsa-miR-132-3p, hsa-miR-1296-5p, hsa-miR-2909, hsa-miR-8087,
hsa-miR-1199-3p, hsa-miR-21-5p, hsa-miR-193b-3p, hsa-miR-93-5p, hsa-miR-501-5p, hsa-miR-4666a-5p, hsa-miR-6867-5p, hsa-miR-100-5p, hsa-miR-5088-5p, hsa-miR-1-3p, hsa-miR-500a-3p, hsa-miR-371b-3p, hsa-miR-186-3p, hsa-miR-7703, hsa-miR-92a-3p, hsa-miR-98-3p, hsa-miR-4749-5p, hsa-miR-20b-5p, hsa-miR-4471, hsa-miR-504-3p, hsa-miR-325, hsa-miR-5089-5p, hsa-miR-7161-5p, hsa-miR-5585-3p, hsa-miR-6808-5p,
hsa-miR-574-5p, hsa-let-7f-5p, hsa-miR-6768-3p, hsa-miR-190a-3p, hsa-miR-6506-5p, hsa-miR-6884-5p, hsa-let-7b-3p, hsa-miR-6729-5p, hsa-miR-1255a, hsa-miR-4684-5p, hsa-miR-1236-5p, hsa-miR-4680-3p, hsa-miR-4519, hsa-miR-98-5p, hsa-miR-6512-3p, hsa-miR-106a-3p, hsa-miR-519c-3p, hsa-miR-1266-3p, hsa-miR-4479, hsa-miR-133a-5p, hsa-miR-8065, hsa-miR-7855-5p, hsa-miR-5580-5p, hsa-miR-30c-1-3p, hsa-let-7g-5p,
hsa-miR-4789-5p, hsa-miR-3652, hsa-miR-548x-5p, hsa-miR-6765-5p, hsa-miR-8080, hsa-miR-23b-5p, hsa-miR-212-5p, hsa-miR-32-3p, hsa-miR-3153, hsa-miR-216a-3p, hsa-miR-3177-5p, hsa-miR-30b-3p, hsa-miR-938, hsa-miR-2114-3p, hsa-miR-5187-3p, hsa-miR-30a-5p, hsa-miR-466, hsa-miR-4735-5p, hsa-miR-548an, hsa-miR-4700-5p, hsa-miR-548az-5p, hsa-miR-2861, hsa-miR-4524b-3p, hsa-miR-29a-3p, hsa-miR-571,
hsa-miR-939-3p, hsa-miR-3143, hsa-miR-6739-5p, hsa-miR-200a-5p
